microRNA set: ARF1
Species: Homo sapiens
Database: miEAA, NPInter mature

microRNAs (97):
hsa-miR-4323, hsa-miR-92a-2-5p, hsa-miR-1305, hsa-miR-593-3p, hsa-miR-548a-3p, hsa-miR-505-3p, hsa-miR-185-3p, hsa-miR-591, hsa-miR-575, hsa-miR-3176, hsa-miR-494-3p, hsa-miR-542-3p, hsa-miR-1301-3p, hsa-miR-320b, hsa-miR-1246, hsa-miR-615-3p, hsa-miR-548d-3p, hsa-miR-323a-3p, hsa-miR-1279, hsa-miR-1247-5p, hsa-miR-3148, hsa-miR-2115-3p, hsa-miR-324-3p, hsa-miR-616-3p, hsa-miR-1304-5p,
hsa-miR-3167, hsa-miR-3160-3p, hsa-miR-196b-3p, hsa-miR-762, hsa-miR-92b-3p, hsa-miR-9-3p, hsa-miR-3143, hsa-miR-499a-3p, hsa-miR-624-3p, hsa-miR-511-5p, hsa-miR-3150a-3p, hsa-miR-921, hsa-miR-138-2-3p, hsa-miR-3065-3p, hsa-miR-548x-3p, hsa-miR-604, hsa-miR-1181, hsa-miR-1321, hsa-miR-570-3p, hsa-miR-221-3p, hsa-miR-548t-5p, hsa-miR-320c, hsa-miR-497-3p, hsa-miR-448, hsa-miR-376a-3p,
hsa-miR-323b-3p, hsa-miR-571, hsa-miR-455-3p, hsa-miR-1911-3p, hsa-miR-1203, hsa-miR-25-3p, hsa-miR-548o-3p, hsa-miR-548e-3p, hsa-miR-876-3p, hsa-miR-222-3p, hsa-miR-320d, hsa-miR-30b-3p, hsa-miR-1909-3p, hsa-miR-320e, hsa-miR-1282, hsa-miR-181a-2-3p, hsa-miR-219a-1-3p, hsa-miR-2054, hsa-miR-3174, hsa-miR-137-3p, hsa-miR-608, hsa-miR-367-3p, hsa-miR-3165, hsa-miR-4325, hsa-miR-338-3p,
hsa-miR-3163, hsa-miR-92a-1-5p, hsa-miR-153-3p, hsa-miR-376c-3p, hsa-miR-4306, hsa-miR-376b-3p, hsa-miR-548f-3p, hsa-miR-377-3p, hsa-miR-1910-5p, hsa-miR-218-1-3p, hsa-miR-320a-3p, hsa-miR-205-3p, hsa-miR-32-3p, hsa-miR-4266, hsa-miR-342-3p, hsa-miR-346, hsa-miR-4261, hsa-miR-1244, hsa-miR-363-3p, hsa-miR-31-3p, hsa-miR-1323, hsa-miR-3146
